Organism: Caenorhabditis elegans
Source: WormBase phenotype annotations
Further genes annotated only to more specific terms: 2309

Genes whose perturbation gives this phenotype (2):
- gro-2: (allele) WB:WBVar00144838
- prx-5 (TPR_REGION domain-containing protein): (RNAi) WBPaper00005877

Phenotype: postembryonic development variant
Any variation in the progression of an animal over time, from hatching to adulthood, compared to control.
Identifier: WBPhenotype:0000049
Parent terms: is a organism development variant
Child terms with annotated genes: developmental delay postembryonic (52); adult development variant (11); feminization of XX and XO animals (26); larval development variant (2256)
